RUNX1 (RUNX family transcription factor 1) (part 9 of 9)
Homo sapiens, UniBind robust binding sites

Method: ChIP-seq peaks with a well-placed motif match, within 1000 bases of a transcription start site; from most of the collection's experiments

Genes with a site, most supported first, continued:
ENSG00000288593, ENSG00000225331, AP001062.3, AP001062.1, AP001063.1, ENSG00000228709, KRTAP12-4, ENSG00000288842, ENSG00000205424, AP001476.1, AP001476.3, SPATC1L, ENSG00000289511, XKR3, ENSG00000253691, ENSG00000253481, GAB4, ENSG00000203416, RN7SL843P, SLC25A18, AC007666.2, USP18, TMEM191B, CA15P1, SLC25A1,
UFD1-AS1, C22orf39, AC000082.1, TBX1, RPL8P5, AC006547.3, ZDHHC8, LINC00896, ENSG00000290950, ENSG00000285314, ENSG00000284060, MIR649, HIC2, CCDC116, LOC107985532, MIR301B, MIR130B, AP000553.9, IGLVV-66, ENSG00000225741, ENSG00000233720, IGLV11-55, IGLV5-45, ENSG00000230821, ZNF280B,
IGLV2-28, IGLV3-21, IGLV2-18, IGLV3-12, ENSG00000275772, ENSG00000226477, IGLV3-6, IGLV4-3, IGLC2, IGLJ4, IGLC4, IGLJ5, RAB36, RPS10P30, ZDHHC8BP, LOC124900476, ENSG00000275609, ZNF70, C22orf15, SMARCB1, SLC2A11, AP000350.5, ENSG00000218537, AP000355.1, LRRC75B,
LOC124905092, PIWIL3, LHFPL7, Z99916.1, CRYBB2, LRP5L, AL022329.3, MIR548J, ENSG00000213707, Z97353.2, AL020994.1, ENSG00000230051, MN1, TTC28, KREMEN1, EMID1, LIF, CASTOR1, AC004832.4, MTFP1, LOC107985579, ENSG00000237977, SMTN, AC005005.3, MIR7109,
ENSG00000227813, SLC5A4-AS1, TIMP3, ISX, MIR3909, MIR6069, AL049747.1, MTCO3P20, MTCYBP34, APOL4, AL022313.3, Z80897.1, CSF2RBP1, MPST, TST, ENSG00000287236, KCTD17, ENSG00000231467, ELFN2, CARD10, POLR2F, C22orf23, AL021707.3, AL021707.5, DNAL4,
CBX7, SYNGR1, ENSG00000227413, ENSG00000289292, EP300-AS1, ZC3H7B, MEI1, WBP2NL, AL021878.2, NFAM1, TSPO, Z82214.1, ARHGAP8, AL008718.3, UPK3A, FBLN1, WNT7B, LOC730668, LOC124905134, ENSG00000231711, ENSG00000289160, AL121672.3, AL121672.1, ENSG00000197182, MIR4763,
PPARA, FP325332.1, ENSG00000280312, EPIC1, ENSG00000288540, NHIP, AL671710.1, TTLL8, DENND6B, ADM2, CIMAP1B, ENSG00000273272, ENSG00000289947, CPT1B, ACR, LOC105373100, LINC01986, ENSG00000224318, CNTN4, ENSG00000288831, IL5RA, AC034195.1, LRRN1, ENSG00000229241, AC077690.1,
SSUH2, OXTR, IL17RC, ENSG00000288550, PRRT3, EMC3, ENSG00000291224, VHL, LINC00852, MIR885, ATP2B2, ENSG00000287964, RPL13AP27, TIMP4, CAND2, AC034198.2, ENSG00000250939, ENSG00000223398, FBLN2, LINC02011, ENSG00000249786, ENSG00000270409, ENSG00000279465, ENSG00000290787, AC010139.1,
PLCL2, PP2D1, ENSG00000229468, ZNF385D, ENSG00000265028, ENSG00000272554, ENSG00000229421, LRRC3B, ENSG00000225386, ENSG00000272282, RBMS3, RBMS3-AS3, ENSG00000223965, ZNF860, CMTM7, DYNC1LI1, TRIM71, AC112211.1, SUSD5, LINC01811, STAC, DCLK3, GOLGA4-AS1, RNU7-73P, ITGA9-AS1,
MIR26A1, PLCD1, ACVR2B, ENSG00000231243, XIRP1, EEF1A1P24, SNORA62, MOBP, ZNF619, LOC105377043, ENSG00000235339, ENSG00000232354, ZBTB47, AC099329.1, ENSG00000227245, AC006058.3, ZNF660, ZNF35, ZNF502, KIAA1143, KIF15, CLEC3B, CDCP1, TMEM158, LOC124906378,
LIMD1, CCR9, CXCR6, CCR2, ALS2CL, TMIE, ENSG00000206549, ENSG00000226074, ENSG00000284672, CSPG5, MIR1226, PLXNB1, ENSG00000164053, AC134772.1, NCKIPSD, MIR191, IHO1, ENSG00000235908, GMPPB, UBA7, MST1R, AC105935.1, SEMA3F, SEMA3F-AS1, SLC38A3,
HYAL1, ZMYND10, LOC101928965, CACNA2D2, DOCK3, MIR4787, IQCF2, IQCF5, GPR62, ENSG00000280003, ENSG00000173366, TWF2-DT, ENSG00000243696, MIR8064, DCP1A, CACNA1D, DNASE1L3, PTPRG, CADPS, PRICKLE2, ENSG00000203647, LRIG1, SUCLG2, UBA3, ENSG00000290077,
ENSG00000270562, GPR27, ENSG00000285708, UBE2Q2P9, AC134508.2, ENSG00000163602, EBLN2, MYLKP1, FAM86DP, LINC02018, AC108752.1, HNRNPA3P8, TMEM183AP5, VGLL3, LOC105377198, EPHA3, ENSG00000283367, RNU6-511P, ENSG00000176243, AC117473.1, OR5H2, AC021660.4, ENSG00000285635, TMEM45A, ENSG00000242759,
DPPA4, ENSG00000289358, TMPRSS7, ENSG00000283669, CD200, LOLI1, BOC, CFAP44, MIR4446, ENSG00000239280, ZBTB20-AS1, ZBTB20-AS5, ENSG00000240002, PLA1A, POPDC2, ENSG00000282950, FSTL1, HGD, EAF2, SLC15A2, ILDR1, CASR, PARP15, HACD2, ENSG00000239523,
LOC124906346, KALRN, ITGB5, SLC12A8, MIR5092, CFAP100, CFAP100-DT, CHST13, TXNRD3, LINC02016, ENSG00000288769, LINC01471, MIR7976, MCM2, DNAJB8, GATA2, ENSG00000242062, CFAP92, EFCC1, ENSG00000289351, HMCES, AC137695.3, PLXND1, TRH, FAM86HP,
AC130888.1, AC097105.1, ACP3, G2E3P1, NPHP3, NPHP3-AS1, NPHP3-ACAD11, ENSG00000240006, AC072039.2, LINC01210, DZIP1L, MRAS, FAIM, ENSG00000239207, LINC01391, PRR23C, LOC124909439, RBP1, CLSTN2, ENSG00000249540, ENSG00000239641, PAQR9, PAQR9-AS1, U2SURP, U2SURP-AS1,
ENSG00000241695, PLSCR4, AC093001.2, AC108751.4, EEF1A1P45, ENSG00000244541, ENSG00000271711, ENSG00000244668, ENSG00000244265, LINC02877, MME, ENSG00000239443, SLC33A1, ENSG00000284952, LOC105374174, KCNAB1, LINC00880, AC084212.1, ENSG00000277143, ENSG00000243675, SCHIP1, AC112770.1, ENSG00000241767, LINC01322, BCHE,
MTCO3P38, GHSR, ENSG00000225552, MIR7977, LINC00578, AC026355.3, KCNMB2, H3P13, SOX2, ENSG00000289435, ENSG00000244199, ENSG00000243368, MCF2L2, ENSG00000233885, MIR4448, AC131235.3, VWA5B2, CAMK2N2, CLCN2, THPO, ENSG00000289500, LINC01840, EPHB3, LIPH, RPL34P10,
ENSG00000226652, RNU6-1105P, SNORD2, LINC02043, MCF2L2P1, ENSG00000289971, ENSG00000228952, SST, HES1, ENSG00000214145, ENSG00000288979, ENSG00000290762, SMCO1, RNU6-646P, NCBP2-AS1, PIGZ, MELTF-AS1, ENSG00000289828, RNU6-821P, ENSG00000250238, ABCA11P, PIGG, RNF212, AC092535.4, MXD4,
ENSG00000251148, TNIP2, RPL7AP29, AL121796.1, LINC02171, MSX1, LOC128125818, ENSG00000287786, C4orf50, AC113615.1, WFS1, ENSG00000284847, SORCS2, PSAPL1, AFAP1, LOC389199, LOC105369250, ENSG00000284648, AC105916.1, SLC2A9-AS1, SLC2A9, ENSG00000287778, NKX3-2, ENSG00000246095, C9orf78P2,
TAPT1, TAPT1-AS1, AC104656.1, QDPR, NACAP5, PACRGL, ADGRA3, ENSG00000251516, PPARGC1A, SEL1L3, ENSG00000250038, ENSG00000288940, ENSG00000286596, AC110790.1, RNA5SP158, FAM114A1, MIR574, ENSG00000224097, LOC124900183, AC095057.4, LINC02265, CHRNA9, RBM47, NSUN7, ENSG00000287182,
ENSG00000250906, RNA5SP160, ENSG00000249216, ENSG00000249212, SHISA3, AC111198.1, LOC124900848, KCTD8, GABRA2, ATP10D, ENSG00000286294, RPL21P52, AC107068.1, NIPAL1, CNGA1, TXK, ENSG00000251334, SPATA18, ERVMER34-1, RASL11B, LNX1-AS2, GSX2, AC098868.1, RNU6-746P, AASDH,
ENSG00000269921, ENSG00000283156, ENSG00000290817, RPS26P24, AC013724.1, ENSG00000205682, MTND4LP31, MTCO3P28, MTND3P24, RNU1-63P, SULT1E1, JCHAIN, ENSG00000270665, RASSF6, CXCL6, PF4V1, CXCL1, ENSG00000250339, PF4, PPBP, ENSG00000288796, CXCL5, ENSG00000287037, CXCL3, LOC643014,
EPGN, BTC, PARM1, CDKL2, ENSG00000229717, NAAA, CCDC158, ENSG00000289443, ENSG00000248117, ANXA3, LOC101928893, NAA11, ENSG00000248408, PRDM8-AS1, FGF5, BMP3, PRKG2, HPSE, ENSG00000249262, RNU6ATAC31P, RNU6-907P, RNU6-1059P, AC096585.1, DDIT4L, LRRC37A15P,
ENSG00000224207, ENSG00000251288, BDH2, AC004053.1, GIMD1, ENSG00000250485, COL25A1, COL25A1-DT, SEC24B, SEC24B-AS1, AC004067.1, KRT19P3, RN7SL275P, PITX2, ENSG00000249519, LOC105377366, ENSG00000288691, LINC02945, FAM241A, RTEL1P1, MIR302C, MIR302D, MIR367, MIR302A, MIR302CHG,
MIR302B, AC106864.1, ENSG00000250272, RNU6-119P, ENSG00000228358, LINC02263, LINC02264, ENSG00000291201, SYNPO2, ENSG00000225665, PRDM5, QRFPR, BBS7, BBS7-DT, IL2, BBS12, ENSG00000224786, AFG2A, LINC01091, AC097462.3, INTU, MFSD8, ABHD18, ENSG00000248394, LINC03140,
AC078850.2, AC082650.2, PABPC4L, LOC105377438, ENSG00000279749, ENSG00000248795, MGARP, LOC100421868, ENSG00000201533, MAML3, MGAT4D, ENSG00000280262, UCP1, TBC1D9-AS1, RPL5P13, ENSG00000248924, ENSG00000289314, SMAD1-AS2, ZNF827, AC097372.1, TTC29, AC097450.1, RN7SL254P, ENSG00000287292, AC105343.1,
LRBA-AS1, SH3D19, FHIP1A, ENSG00000251455, LINC02273, AC079340.3, MIR3140, RPS14P6, FHDC1, ENSG00000287642, AC093599.1, AC106865.2, TLR2, ENSG00000250398, ENSG00000271606, ENSG00000289320, GRIA2, ENSG00000249627, GASK1B, NPY1R, NPY5R, AC093788.1, RNU6-284P, FAM218A, TLL1,
PHB1P14, PALLD, ENSG00000229204, RNU6ATAC13P, AC093849.3, ENSG00000286039, HAND2-AS1, LINC02268, ENSG00000289179, MIR4276, HPGD, ENSG00000251584, GPM6A, WWC2-AS1, ENSG00000283355, ENSG00000249096, ENSG00000249056, ENSG00000254233, ENSG00000289139, ENSG00000289197, ENSG00000279460, AC093824.2, LRP2BP, ANKRD37, FAM149A,
AC122138.1, PLEKHG4B, LRRC14B, CEP72, ENSG00000249650, AC026740.1, TPPP, ENSG00000289088, ENSG00000248949, LINC02982, ENSG00000279908, LOC124901165, ENSG00000250921, ADAMTS16, ADAMTS16-DT, LINC02145, ENSG00000200243, ENSG00000285689, CFAP90, LINC02226, MIR4458HG, AC091965.1, ENSG00000279075, ENSG00000279264, SEMA5A,
SNHG18, LINC02112, AC034229.1, AC012640.1, ENSG00000251548, ENSG00000278865, CTNND2, DNAH5, OTULINL, ANKH, ENSG00000272057, BASP1, LINC02218, LOC124900199, ENSG00000248693, LINC02241, CDH9, AC099517.1, CDH6, PDZD2, RNU6-358P, RNU6-378P, RPS8P8, ENSG00000250767, C1QTNF3,
LOC124900957, ENSG00000290548, CPLANE1, CPLANE1-AS1, GDNF, ENSG00000248539, LIFR, LIFR-AS1, MIR3650, C9, DAB2, ENSG00000289699, LINC02104, AC034222.2, GHR, ENSG00000248873, CCDC152, SELENOP, ENSG00000250711, NIM1K, HMGCS1, HCN1, AC008808.2, PELO, ITGA1,
ITGA2, ITGA2-AS1, AC008966.2, RPL37P25, ESM1, CDC20B, MIR449C, CCNO, CCNO-DT, AC008914.1, ENSG00000250961, PGAM1P1, RAB3C, ENSG00000276945, HTR1A, RNF180, SHISAL2B, ENSG00000251391, LOC105379003, CD180, ENSG00000215006, AK6, RAD17, TAF9, OCLN,
GTF2H2C, CARTPT, ENSG00000244061, LOC340090, ARHGEF28, LINC02122, ENSG00000248942, LINC01333, RNU6-658P, RNU6-1330P, AC116337.3, GCNT4, SUMO2P5, ANKDD1B, SV2C, ENSG00000248127, F2RL2, AC008581.1, AC108482.2, LHFPL2, TENT2, ANKRD34B, AC008434.1, ENSG00000248794, ENSG00000205464,
ZP3P1, MEF2C-AS2, MIR3660, ADGRV1, AC074132.1, AC093281.2, RPS18P7, AC008799.2, POU5F2, AC108102.1, SLF1, KIAA0825, AC025766.1, ENSG00000250362, AC020900.1, ERAP2, ENSG00000176183, ENSG00000251553, RPS9P3, ST8SIA4, ENSG00000289912, ENSG00000271849, ENSG00000254106, TMEM232, CAMK4,
EPB41L4A, KCNN2, CDO1, LVRN, LOC124900192, LOC124901051, LOC102467226, LOX, SNX24, ENSG00000249996, ENSG00000242814, LINC02039, ENSG00000250602, PHAX, C5orf63, ENSG00000279446, MEGF10, MEGF10-DT, FBN2, CHSY3, ENSG00000251680, RPL11P2, ACSL6-AS1, ENSG00000231585, ENSG00000281938,
P4HA2, IRF1, TH2LCRR, SEPTIN8, SOWAHA, ENSG00000250244, C5orf15, CAMLG, TXNDC15, MTCYBP18, MTND6P4, MTND5P11, PITX1, AC008406.3, CXCL14, ENSG00000164616, SMAD5, ENSG00000274934, ENSG00000275646, ENSG00000277524, TRPC7-AS1, RNU6-1148P, CDC23, AC104116.1, REEP2,
ENSG00000289267, AC135457.1, RNU5B-4P, ENSG00000249689, CXXC5, CXXC5-AS1, CYSTM1, PFDN1, CD14, PCDHB1, PCDHB9, PCDHB13, PCDHGB2, PCDHGA6, PCDHGA8, PCDHGB6, PCDHGC3, RN7SL68P, FCHSD1, ARAP3, ENSG00000289478, FGF1, AC005592.2, AC008700.1, LARS1,
RBM27, RBM27-POU4F3, GPR151, STK32A, ENSG00000250343, DPYSL3, LOC100288484, AFAP1L1, ARHGEF37, RNU6-588P, MIR378A, ENSG00000254333, SYNPO-AS2, SMIM3, ZNF300, GPX3, PDGFRL2P, CLMAT3, CIR1P1, NIPAL4, ENSG00000285868, AC025437.5, TTC1, PWWP2A, ENSG00000247699,
LINC02159, GABRA1, LINC01947, ENSG00000253660, ENSG00000254192, AC011389.2, LOC100128059, ENSG00000253966, ENSG00000253213, TLX3, ENSG00000275038, FGF18, LINC01485, MSX2, DRD1, FGFR4, PFN3, NHP2, ENSG00000289726, COL23A1, CCDC86P2, ZNF354B, ZNF454, LOC107986494, ENSG00000285865,
ENSG00000278965, ENSG00000253480, RASGEF1C, FLT4, BTNL8, RNU6-1036P, TRIM7, ENSG00000247049, EXOC2, ENSG00000271727, AL356130.1, AL033381.3, MYLK4, ENSG00000230438, ENSG00000229282, ENSG00000288840, PSMG4, FAM217A, TEX56P, ENSG00000260239, KU-MEL-3, ENSG00000288548, PPP1R3G, F13A1, LY86,
AL031123.2, AL136361.1, ENSG00000219993, ENSG00000217746, TFAP2A-AS2, ENSG00000274541, ELOVL2, ELOVL2-AS1, RNF182, AL353152.2, AL353152.1, AL109914.1, ENSG00000289958, 5S_rRNA, ENSG00000232947, ENSG00000218073, RNU6-1114P, GMPR, STMND1, RBM24, ENSG00000287559, ENSG00000289097, ENSG00000218976, AL031767.2, BOLA2P3,
KIAA0319, AL160400.1, AL022170.1, ENSG00000242387, BTN2A2, BTN3A1, BTN3A3, BTN2A1, BTN1A1P1, BTN1A1, ZNF322, GUSBP2, CDCA7P1, ZNF204P, H2AC13, ZNF165, ZKSCAN8P2, ZSCAN9, OR2U1P, RPS17P1, ENSG00000289203, AL645939.4, ENSG00000176998, HLA-V, HLA-A,
ENSG00000227766, RNF39, HLA-L, TRIM39-RPP21, RPP21, ENSG00000224372, HLA-E, ABCF1, ENSG00000290047, C6orf136, PPP1R18, IER3, HCG20, TCF19, CCHCR1, ENSG00000228432, HLA-B, AL671883.3, MICA-AS1, MICB-DT, ENSG00000256851, MCCD1, LTA, ENSG00000289406, TNF,
NCR3, C6orf47, LY6G5C, DDAH2, ENSG00000285565, PBX2, TAP1, LINC03219, ENSG00000289559, AL645941.3, ENSG00000230313, ENSG00000225463, ZBTB22, ITPR3, IP6K3, PACSIN1, ENSG00000286550, ENSG00000272374, LOC124901310, CLPSL2, PNPLA1, ETV7, ENSG00000224666, RAB44, CPNE5,
PPIL1, C6orf89, ENSG00000286672, RNF8, CCDC167, ENSG00000229559, ENSG00000231150, ENSG00000231276, DAAM2, APOBEC2, ADCY10P1, AL031778.1, TREML1, ENSG00000290034, MDFI, BICRAL, MRPL2, KLC4, TTBK1, CRIP3, LRRC73, RSPH9, AL157371.1, LINC02537, LINC03040,
MYMX, SPATS1, MIR4642, CLIC5, ENPP5, RCAN2, RCAN2-DT, CYP39A1, SLC25A27, PLA2G7, ANKRD66, ENSG00000164393, C6orf141, CRISP2, IL17F, TMEM14A, LOC128092246, FBXO9, LOC128031835, AL034374.1, RN7SKP256, SACK1B, RAB23, KHDRBS2, ENSG00000218048,
ENSG00000262651, LOC100422587, ADGRB3, LOC127898563, COL9A1, B3GAT2, MIR30A, LINC00472, LOC100422453, KCNQ5-AS1, OOEP, OOEP-AS1, ENSG00000229862, COL12A1, MYO6, HTR1B, ENSG00000217786, ENSG00000231533, AL132875.3, LINC02542, ENSG00000286875, RIPPLY2, AL139232.1, MRAP2, TBX18,
ENSG00000287294, LOC124901358, ENSG00000220130, ENSG00000289988, GRIK2, ENSG00000200198, CRYBG1, ENSG00000289020, ENSG00000280135, RPL23AP50, RNU6-653P, CCDC162P, ENSG00000287268, METTL24, ENSG00000213149, ENSG00000218803, FYN-DT, LAMA4, LOC105377953, LINC02541, MARCKS, LINC02880, HS3ST5, ENSG00000244158, ENSG00000234117,
RFX6, VGLL2, ENSG00000287253, DCBLD1, GJA1, TPD52L1, TRMT11, PTPRK, ENSG00000289190, ENSG00000226149, ARHGAP18, TMEM244, TMEM200A, TAAR8, ENSG00000223586, TCF21, TARID, MYB, PDE7B, MTFR2, MAP3K5, RPL7AP37, OLIG3, ENSG00000230533, ENSG00000226004,
ENSG00000229922, ARFGEF3, ENSG00000272446, AL355596.1, ENSG00000236822, ENSG00000217495, LOC100131041, AL024474.2, GRM1, AL033504.1, SASH1, ENSG00000217824, FABP12P1, RAET1G, ENSG00000213091, AL355497.2, PPP1R14C, AL450344.1, AKAP12, CCDC170, RNU6-813P, MYCT1, RPL31P29, TIAM2, ENSG00000289830,
ENSG00000220347, AL355297.2, MIR4466, ENSG00000218596, ENSG00000288910, AL117344.2, TULP4, RN7SL173P, EZR-AS1, FNDC1, FNDC1-AS1, FNDC1-IT1, MAS1, AL109933.5, Z97205.2, AL133538.1, ENSG00000216624, ENSG00000280991, CCR6, UNC93A, AFDN, FRMD1, AL136129.1, LINC00574, LOC101929614,
DLL1, TBP, LOC442497, PRKAR1B-AS2, GET4, AC073957.2, GPER1, CHLSN, MICALL2, TMEM184A, MIR4655, ENSG00000230914, MIR4648, LOC107986760, AMZ1, SDK1-AS1, RADIL, WIPI2, ENSG00000188365, AC093620.1, AC092171.4, ANKRD61, EIF2AK1, FAM220A, SMIM10L3,
ZNF853, ZNF316, LOC100533631, NXPH1, AC004852.2, ENSG00000283117, RPL23AP52, SCIN, LOC107986768, LOC317727, ENSG00000270593, ENSG00000223867, LOC105375170, LOC101927609, ENSG00000236318, LINC02889, AC006482.1, AC003986.2, TWIST1, AC003986.3, FERD3L, AC003986.1, ITGB8, ITGB8-AS1, ENSG00000223866,
SP8, ENSG00000285592, IL6, KLHL7, ENSG00000230658, AC005082.1, AC005082.2, RNU7-143P, RPS2P32, PALS2, HOXA2, HOXA3, ENSG00000272801, ENSG00000273433, HOXA7, MIR196B, ENSG00000233830, AC004549.1, JAZF1, ENSG00000234336, CREB5, CPVL-AS1, ENSG00000235669, ENSG00000283618, MIR550A1,
MIR550B1, CRHR2, MINDY4, PDE1C, FKBP9, BMPER, AC007350.1, LOC105375233, ENSG00000290087, RPS17P13, GPR141BP, TRGV10, ENSG00000289366, TRGV9, ENSG00000225992, TRGV7, ENSG00000226212, ENSG00000106540, AC004837.3, GLI3, HECW1, URGCP, URGCP-MRPS24, MIR6838, GCK,
NACAD, RAMP3, IGFBP3, AC004869.2, LINC02902, AC020743.2, DDC, COBL, LINC01446, ENSG00000218586, NIPSNAP2, LINC02848, AC092634.4, ENSG00000213642, MIR6839, MTDHP1, INTS4P1, ENSG00000289108, ENSG00000282381, ZNF92, VKORC1L1, AC211476.2, FZD9, MLXIPL, CLDN3,
GTF2I-AS1, CASTOR2, ENSG00000242073, PMS2P3, HIP1, ENSG00000289059, LINC03009, FGL2, ENSG00000232756, ENSG00000289996, SEMA3A, ENSG00000227785, ENSG00000278236, RUNDC3B, SRI, ZNF804B, FAM237B, CDK14, MIR1285-1, AC007566.1, RBM48, FAM133B, SAMD9, TFPI2, ENSG00000234695,
COL1A2, SGCE, PEG10, PON3, ENSG00000290101, PON2, DYNC1I1, MIR591, DLX6, BHLHA15, BAIAP2L1, CYP3A51P, GAL3ST4, ENSG00000289760, NYAP1, AC092849.3, GIGYF1, ACHE, RN7SKP54, AP1S1, VGF, LINC01007, ENSG00000290830, POLR2J3-UPK3BL2, POLR2J3,
LRRC17, DPY19L2P2, ENSG00000235354, SLC26A5, SLC26A5-AS1, ENSG00000271482, ENSG00000242154, NAMPT, NAMPT-AS1, AC005050.3, CTB-30L5.1, SLC26A4, ENSG00000233705, LOC124901861, NRCAM, LOC107986837, FOXP2, ENSG00000236580, MET, ENSG00000275359, ENSG00000273571, AC106873.1, ENSG00000275054, ANKRD7, RNA5SP240,
PTPRZ1, AASS, ENSG00000234418, CADPS2, TMEM229A, AC006148.1, GPR37, GCC1, ENSG00000273270, RNA5SP242, RNA5SP243, TSPAN33, SMO, UBE2H, ENSG00000244036, MESTIT1, KLF14, AC016831.6, MIR29B1, MIR29A, LOC100506937, SLC35B4, RPL15P11, LOC100128052, RN7SKP223,
RPS3AP28, KLRG2, CLEC2L, RAB19, ENSG00000103200, DENND2A, ENSG00000285904, ADCK2, AC004918.4, OR9A4, PRSS3P3, TRBV3-1, TRBV4-1, TRBV5-1, TRBV6-1, TRBV8-1, TRBV9, TRBV10-2, TRBV5-5, TRBV6-7, TRBV7-9, TRBV23-1, AC244472.1, PRSS2, WBP1LP1,
TRBJ1-1, TRBD1, ENSG00000290099, TRBV30, ENSG00000289938, KEL, TAS2R40, AC073342.2, TMEM139, ENSG00000231531, EPHA1, TAS2R62P, ENSG00000176510, ENSG00000290816, ENSG00000214035, CNTNAP2-AS1, LOC155060, ENSG00000231397, ZNF777, ATP6V0E2, ATP6V0E2-AS1, ENSG00000213205, TRPC6P3, GIMAP2, GIMAP5,
TMEM176A, TMEM176B, ENSG00000289052, AC010973.2, TMUB1, AGAP3, SMARCD3, AC005486.1, WDR86, WDR86-AS1, MIR3907, CRYGN, RN7SL76P, PRKAG2-AS2, ENSG00000278998, EN2-DT, AC006003.1, ENSG00000289418, MIR595, LINC00689, AC007269.1, ENSG00000279852, AF067845.4, CLN8, CLN8-AS1,
KBTBD11-OT1, AC245164.2, CSMD1, MIR8055, AF233439.2, FAM66B, FAM86B3P, CLDN23, ENSG00000254367, MFHAS1, RNU6-682P, ENSG00000253887, MIR124-1, PRSS51, ENSG00000253695, PINX1, AF131215.4, RNU6-1084P, AF131216.5, BLK, DEFB134, ENSG00000255174, FAM86B1, AC145124.1, RNU6-842P,
C8orf48, TUSC3, ZDHHC2, SLC7A2, PDGFRL, MTUS1-DT, PSD3-AS1, ENSG00000279858, LOC105379311, RNA5SP257, LINC03023, AC103719.1, AC021613.1, LOC124901902, GFRA2, ENSG00000241026, AC037441.2, NKX3-1, ADAMDEC1, AC107373.2, AC107373.3, ENSG00000287185, PNMA2, ADRA1A, NUGGC,
PNOC, AC021678.2, RNA5SP259, AC108449.2, KIF13B, AC131254.2, LINC02209, ENSG00000254013, RBPMS, RBPMS-AS1, AC068931.1, NRG1, ENSG00000247134, AC067838.1, DUSP26, LOC124902062, AC124067.1, RAB11FIP1, ADRB3, ENSG00000285880, AP006545.3, AC087362.2, LINC03042, AC016813.1, HTRA4,
AC108863.2, ADAM32, AC007991.3, AC009630.3, RNU1-124P, POMK, ENSG00000253195, ENSG00000276685, ENSG00000215177, LOC100420532, LINC02947, ENSG00000253688, CLXN, SNAI2, ENSG00000288761, AC013701.2, NPBWR1, ENSG00000274310, ENSG00000226098, XKR4, XKR4-AS1, LYN, AC018607.1, ENSG00000254216, RPL37P6,
ENSG00000287301, FAM110B, ENSG00000288041, AC105150.1, AC068389.1, AC068389.2, ASPH, MIR4470, SRPK2P1, TTPA, AC069133.1, MIR124-2, AC104232.2, AC055822.1, CRH, LINC00967, ENSG00000285655, MCMDC2, LOC100288001, PPP1R42, CPA6, PREX2, C8orf34-AS1, ENSG00000247570, PRDM14,
EYA1, RDH10-AS1, ENSG00000253383, TMEM70, LOC105375903, RPS3AP32, JPH1, ENSG00000253341, MIR2052HG, CRISPLD1, LOC101927040, AC009686.1, TPD52, RNU6-1213P, RPSAP47, SLC10A5, ZFAND1, LOC100420845, CA1, CA3, WWP1, ENSG00000275103, ENSG00000253394, ENSG00000253799, ENSG00000254182,
NECAB1, LOC105375635, AC087439.2, OTUD6B, OTUD6B-AS1, LOC101926956, AC016885.2, ENSG00000275386, ENSG00000261437, TP53INP1, MIR3150BHG, MIR3150A, MIR3150B, LINC01298, GDF6, RPS2P33, RPS23P1, ERICH5, STK3, OSR2, AC016877.3, AP003472.2, ENSG00000253666, RNU4-83P, AC027373.1,
NACA4P, RPL5P24, BAALC, ENSG00000236939, FZD6, LOC105369147, ZFPM2, ANGPT1, LOC101060000, TRMT10BP1, TMEM74, LOC101927413, SYBU, KCNV1, AC027451.1, LOC105375709, EXT1, ENSG00000225885, AC068413.1, HAS2, ENSG00000253819, CDK5P1, LOC124902013, SACK1A, ENSG00000253258,
SACK1A-AS1, RN7SKP155, FER1L6-AS1, AC100871.2, RNU6-756P, AC084083.1, AC018714.2, CCAT2, AC100822.1, LOC124902022, MIR5194, ENSG00000200304, KCNQ3, ENSG00000283197, MTND2P7, LOC101927798, LOC101927822, AC105180.2, ENSG00000278898, KHDRBS3, FAM135B, TRAPPC9, AC107375.1, DENND3, LY6K,
GPIHBP1, MAFA-AS1, ENSG00000255050, SCRIB, NRBP2, GRINA, MIR6847, WDR97, MIR7112, AC233992.1, DGAT1, MIR6849, MIR1234, ZFTRAF1, AC084125.1, TMEM276-ZFTRAF1, TMEM276, ENSG00000231808, DMRT1, DMRT2, RNU2-25P, AL137071.1, SLC1A1, SPATA6L, MIR101-2,
AL158147.1, MTND5P14, MTND4P14, ENSG00000236567, AL135786.2, AL162253.1, GLDC, MAHAC, AL513412.1, PTPRD-AS1, RN7SL849P, FREM1, TTC39B, SH3GL2, HACD4, MIR31HG, ENSG00000235108, IFNWP19, MIR31, TUBB8P1, ENSG00000274055, AC017067.1, ENSG00000227607, ENSG00000254396, RNA5SP280,
RPL36AP34, CTAGE12P, LINGO2, TOPORS, ENSG00000288684, ENSG00000236796, SUGT1P1, ANKRD18B, TRBV20OR9-2, TRBV26OR9-2, ENHO, ENSG00000232983, ARID3C, ENSG00000288583, ENSG00000235619, CIMIP2B, TESK1, AL357874.2, NPR2, FAM221B, ENSG00000285645, SPAAR, RECK, ENSG00000255872, ENSG00000291061,
ENSG00000237557, GXYLT1P5, ENSG00000284471, LOC124906869, ENSG00000232815, ZNG1E, ENTREP1, APBA1, AL162412.1, MAMDC2-AS1, TRPM3, TMC1, LOC101927358, NTRK2, AL161447.2, LINC02834, GAS1, AL353752.2, DAPK1, ENSG00000275017, BX470209.2, ENSG00000229694, LOC105379829, SNORA84, MIR3651,
ECM2, CARD19, LOC101927993, ENSG00000204352, ENSG00000290685, FAM120A, MIR548AU, ENSG00000286850, MIR23B, MIR3074, MIR27B, MIR24-1, AL161729.1, ENSG00000225194, LOC112268039, SLC35D2, ENSG00000235494, AL354726.1, ALDOB, ENSG00000270982, GRIN3A, OR13C3, ENSG00000228948, ENSG00000228143, RPL7AP44,
ENSG00000226535, ENSG00000226825, ENSG00000289987, KLF4, LOC100288416, MIR32, EPB41L4B, ENSG00000232896, GNG10, SHOC1, RNF183, HDHD3, ENSG00000237073, TMEM268, TEX48, CUTALP, LOC645482, LHX6, AL359636.1, AL359636.2, RABGAP1, ENSG00000286718, DENND1A, LHX2-AS1, OLFML2A,
SCAI, ENSG00000235332, RN7SL30P, MVB12B, ANGPTL2, ENG, TMSB4XP4, ODF2-AS1, AL356481.2, ZDHHC12, ENSG00000223478, ENSG00000224307, ENSG00000226355, C9orf50, AL158207.2, NCS1, EXOSC2, QRFP, ENSG00000288727, ENSG00000291303, UCK1, MIR548AW, SLC2A6, ADAMTSL2, WDR5,
ENSG00000273249, COL5A1, MIR3689D2, MIR3689F, MIR3689E, LINC01502, KCNT1, NACC2, LOC107987142, LHX3, GPSM1, DKFZP434A062, CARD9, ENSG00000289701, INPP5E, MIR4673, MIR126, SNORA17A, SNORA17B, ENSG00000281808, ENSG00000204003, LCN6, LCN8, LCNL1, ENSG00000148362,
LINC02908, FUT7, SAPCD2, UAP1L1, DPP7, LRRC26, TMEM210, ENSG00000261793, RNF208, RNF224, NELFB, NRARP, PNPLA7, ARRDC1, ENSG00000283411, ENSG00000233998, MT-TF, MT-TV, MT-RNR2, MT-RNR1, MT-ND2, MT-CO1, MT-TI, MT-TQ, MT-TM,
MT-TW, MT-TA, MT-TN, MT-TC, MT-TY, MT-CO2, MT-ATP6, MT-TS1, MT-TD, MT-TK, MT-ATP8, MIR3690, IL3RA, ENSG00000289620, LINC00102, PRKX, NLGN4X, PNPLA4, ENSG00000285679, RNU6-800P, MID1, ARHGAP6, ENSG00000282840, TLR7, GPM6B,
ASB9, BMX, LOC124905266, ENSG00000227873, CDKL5, EIF1AX, KLHL34, CYTH1P1, PHEX, ACOT9, MAGEB1, NR0B1, ENSG00000229331, ENSG00000231069, ENSG00000290955, PRRG1, ENSG00000250349, DYNLT3, SRPX, LOC124905176, ENSG00000289068, AL592164.2, ENSG00000288856, ENSG00000223714, GPR34,
GPR82, ENSG00000287223, PPP1R2C, NDP-AS1, EFHC2, FUNDC1, LINC01204, ENSG00000231566, CHST7, ENSG00000226048, JADE3, ENSG00000288759, CXXC1P1, FTSJ1, ERAS, KCND1, WDR45, ENSG00000288053, ENSG00000279422, FOXP3, USP27X-DT, USP27X, NUDT11, KANTR, AL591212.1,
APEX2, PAGE5, KLF8, ZXDB, ENSG00000236813, ENSG00000230039, MIR223, VSIG4, RNU6-394P, AR, YIPF6, ENSG00000289038, PJA1, NALF2, EDA, DLG3, MED12, LOC107985688, GCNA, LOC100129291, NHSL2, RTL5, CITED1, PHKA1, NAP1L2,
CHIC1, MAP2K4P1, JPX, ENSG00000274430, ENSG00000276784, RNU6-330P, PBDC1, FGF16, RPS6KA6, HDX, LOC124905233, FAM133A, NAP1L3, DIAPH2-AS1, PCDH19, NOX1, BEX5, AL035427.1, AL035427.2, GPRASP2, TCEAL8, BEX2, TCEAL4, TCEAL3, TCEAL1,
ZCCHC18, ESX1, RADX, RNF128, PRPS1, NCBP2L, MID2, PSMD10, ATG4A, COL4A5, COL4A6, IRS4, KCNE5, ENSG00000289870, SNORD96B, CHRDL1, PAK3, SERTM2, TRPC5OS, ENSG00000271421, LRCH2, DANT2, ENSG00000279587, KLHL13, SLC25A43,
SLC25A5-AS1, UPF3B, RHOXF1P2, RHOXF1P1, MCTS1, GLUD2, ENSG00000179101, SMARCA1, LOC105373334, ENSG00000227064, TFDP3, RPSAP63, HPRT1, RPL36AP54, LINC00629, SMIM10, SMIM10L2B, SMIM10L2A, ENSG00000219930, ENSG00000291054, FGF13, FGF13-AS1, HAPSTR2, LDOC1, SPANXA2-OT1,
SLITRK4, AFF2, AC002368.1, TMEM185A, HMGB3, ZNF185, LOC124905237, LOC105373373, ENSG00000063587, ENSG00000260081, PLXNB3, SRPK3, AVPR2, NAA10, RENBP, HCFC1-AS1, MECP2, AC245140.1, FLNA, SNORA70, FAM50A, SLC10A3, RN7SL697P, FAM3A, GAB3,
VBP1, RAB39B, CLIC2, SPRY3, TMLHE, ENSG00000286009, ENSG00000241859, NLGN4Y, OFD1P6Y, KDM5D, KDM5D-DT, EIF1AY, TTTY10
